Organism: Homo sapiens
Source: ChEA3, GTEx co-expression library
Content: the 300 genes whose expression follows the factor's most closely across GTEx samples

Co-expressed genes (300):
CEL, CPB1, CELA3A, CFTR, KLK1, PNLIPRP1, PRSS1, KIRREL2, SCTR, CPA1, SPINK1, RBPJL, CPA2, CTRB1, CTRL, INS, SERPINI2, PLA2G1B, PRSS3, SYCN, CLPS, SEL1L, CTRB2, CELA3B, RHOXF1P1,
GP2, LINC01829, NR5A2, MNX1, CTRC, ERICH5, SLC43A1, TPST2, ERP27, MNX1-AS2, CELA2B, IL22RA1, FBXW12, ANXA4, SLC30A8, BHLHA15, AQP12B, PDIA2, TMED11P, CELP, GCG, CELA2A, ERO1B, AMY2B, SLC39A5,
TECPR1, SLC38A5, LINC00339, PNLIP, PRDX4, GUCA1C, KCNK16, PTF1A, LHFPL5, EPB41L4B, SLC30A2, SLC4A4, CUZD1, ARSL, REG1A, AMY2A, FKBP11, NEURL3, GPR119, TRPV6, FAM3B, RNF186, AQP12A, PKHD1, XPNPEP1,
ARPIN, G6PC2, CLDN10, SRPRB, TMEM97, PRSS16, TMED6, HOMER2, GATM, GLP1R, PSMD6, AQP8, OR6M1, CLPSL2, LINC02532, MNX1-AS1, CDRT15P3, TC2N, SLC33A1, GNMT, DCDC2, PLPP5, ANKRD62, ZNF33B, SPSB4,
OR6T1, LMF2, SLC16A12, LGR4, ZNF98, SRPRA, ALG5, ENKD1, NPHS1, BCAT1, SERP1, GRB10, NAA16, MAP3K21, ONECUT1, BACE1, SND1, LINC01238, COMTD1, SEC61B, GRPR, KSR1, BNIP3, UBE2R2-AS1, LINC01942,
GPR150, LINC01237, FAM174B, PDCD4, CFTR-AS1, OR10G4, PSEN2, OR4D5, PPP2R2D, LINC01625, EEF1AKMT3, REG3G, SMPDL3B, TM7SF3, SHISAL2B, TIMCC, TPRN, UBA5, REG1B, TAS2R41, EIF4EBP1, EIF2AK3, GCAT, TDH, RRBP1,
TEX11, IFT20, DAP, PGGHG, IAPP, FAM87A, LINC01143, GMNN, TMEM52, GPHA2, SUCO, BICDL2, CATSPERB, PYCR1, LGALS2, TBC1D30, SERPINA4, SH3YL1, SSR4, TMEM51-AS1, CHST4, SSR2, PACSIN2, LINC02347, SPCS3,
GSTA2, SHC2, VAV2, SEC63, P4HB, HSD17B8, OR8D4, MPV17L, ALG2, HM13, MKNK1, RPH3AL, KCTD14, SYVN1, N4BP2, CRACR2B, NOMO1, FSCN2, FOXA3, EGF, TMEM51, ICA1, SPAG4, NUCB2, KIF12,
GVQW3, NLE1, ZNF710, LINC00671, XBP1, TRHDE, LINC00543, AMY1B, PLEKHH3, SLC25A45, SNHG8, PLXNA2, TMED2, PIKFYVE, ODR4, INSR, TMEM258, RASEF, FAIM, POLR1D, VPS51, PGM3, AKR7A3, PPY2P, LARP1B,
HERPUD1, SLC38A10, OR10G6, MAN1A2, RFC1, CMTM8, DHRS12, INTS10, SIDT2, DNAJB9, ZNF706, ARHGEF38, TMED9, NRG4, FOXA2, FBXL8, RPL36AL, NUDT9, KIAA1549, PABPC4, CCDC198, ASCL5, SLC3A1, THAP12, ZSCAN2,
ELAPOR1, SSR3, CLPSL1, IMPA2, ARFGAP3, ARL5C, PLPP6, SEC61A1, CBS, NOB1, UCN3, PGCKA1, PAFAH2, TMEM125, AKAP7, BET1L, EDEM3, ERN1, FANCF, MGAT4A, TMED10, DNAJC3, TTC17, AZIN1, ZFPM1,
PGAP6, LFNG, COPZ1, EEF1B2, TAF1D, FNDC3A, SEC11C, IFRD1, TMEM39A, MBL1P, FIRRE, APPL1, QTRT1, SRM, GIPC2, CEACAM16, C2CD4B, LRRC59, CHID1, TP53INP1, RFX6, DNMT3B, FUT1, SYBU, PDCD2

Transcription factor: PDX1 (pancreatic and duodenal homeobox 1)
